Gene list: GOBP_CELL_SUBSTRATE_JUNCTION_ASSEMBLY
Species: Homo sapiens
Database: MSigDB 2026.2.Hs, GO biological process
Description: cell-substrate junction assembly
Exact source: GO:0007044

Members (95):
CAPN2 ARHGEF7 VAPA PTK2 CLASP2 ACTG1 BCR DST SDC4 CORO1C TSC1 THY1 ACTN2 PTPRA CUL5 ROCK1 PTPRK PTPRJ IQSEC1 LDB1 SLC9A1 S100A10 DAPK3 GPM6B ACTN1
MACF1 MYOC COL16A1 DMTN FN1 LIMCH1 SFRP1 PLEC HRG WNT4 TSPAN11 TAOK2 ITGB1BP1 ARHGAP6 PTEN RHOD OSBPL3 RNF7 THBS1 CTTN PHLDB2 PEAK1 DUSP22 SRC SORBS1
ACTN3 MMP14 DLC1 VEGFA PRKCA GREM1 THSD1 RAB40C CORO2B KDR FERMT2 ROCK2 LAMC1 ITGB4 RHOA TESK2 PIP5K1A TRIP6 VCL CFL1 LAMA3 CAMSAP3 SMAD3 WHAMM TEK
TLN1 SLK DUSP3 PPM1F CDH11 EFNA5 APOD ANKRD28 COL17A1 ITGA6 ITGA2 FAM107A EPHA3 CLASP1 NRP1 ABL1 ACVRL1 RAC1 RCC2 MAP4K4
